Relations of Homo sapiens CCDC68 in curated interaction databases, through Pathway Commons

CCDC68 interacts with AKAP9 (BioGRID) [PMID 26186194]; BTN3A2 (IntAct/BioGRID) [PMID 28514442, 33961781]; CCP110 (IntAct) [PMID 28422092]; CENPF (IntAct/BioGRID) [PMID 26186194, 28514442, 33961781]; CEP170 (IntAct/BioGRID) [PMID 26186194, 28422092, 28514442, 33961781]; CFTR (IntAct) [PMID 29924966]; DYNLT1 (IntAct/BioGRID) [PMID 32296183]; FBP1 (IntAct/BioGRID) [PMID 26186194, 28514442, 33961781]; FYCO1 (IntAct/BioGRID) [PMID 26186194, 28514442, 33961781]; KRT27 (IntAct/BioGRID) [PMID 32296183]; MYZAP (BioGRID) [PMID 33961781]; NDC80 (IntAct/BioGRID) [PMID 26186194, 28514442, 33961781]; NIFK (IntAct/BioGRID) [PMID 30021884]; NIN (IntAct/BioGRID) [PMID 26186194, 28514442, 33961781]; ODF2 (IntAct) [PMID 28422092]; OR5H8 (IntAct/BioGRID) [PMID 30021884]; PLEC (IntAct/BioGRID) [PMID 26186194, 28514442, 33961781]; POLR2M (BioGRID) [PMID 33961781]; PPP1R9B (BioGRID) [PMID 33961781]; PRC1 (BioGRID) [PMID 31586073]; RABGAP1 (IntAct/BioGRID) [PMID 26186194, 28514442, 33961781]; RPS21 (BioGRID) [PMID 22939629]; RPSA (BioGRID) [PMID 22939629]; RPSA2 (BioGRID) [PMID 33961781]; TFIP11 (IntAct/BioGRID) [PMID 25416956, 31515488, 32296183].